# translocase

Organism: Homo sapiens
Source: Harmonizome dataset GeneRIF Biological Term Annotations
Set type: biological term
Association: gene-biological term associations from literature-supported statements describing functions of genes
Measurement: association by literature curation

Genes (31):
ABCA1, ABCB1, APOA1, ATP8B1, BRIP1, CD36, CHCHD4, DNAJC15, FANCM, FBH1, GFER, IL4, MECP2, NCOA3, PCNA, PPARGC1A, SLC25A20, SLC25A4, SLC25A5P8, SLC25A6, SLC37A4, SPTB, STAT1, STAT6, TIMM23,
TOMM22, TOMM5, TOMM6, TOMM7, YY1, ZRANB3
